increased alveolar macrophage number
Mus musculus, Mouse Genome Informatics, Mammalian Phenotype annotations of single-gene genotypes

increase in the number of round, granular, mononuclear phagocytes found in the alveoli of the lungs which ingest small inhaled particles resulting in degradation and presentation of the antigen to immunocompetent cells

Identifier: MP:0014228
Synonyms: alveolar macrophage hyperplasia; elevated alveolar macrophage number
Parent terms: is a abnormal alveolar macrophage number

Genes whose perturbation gives this phenotype (1):
- Golga2 (golgin A2): Golga2<tm1(KOMP)Vlcg>/Golga2<tm1(KOMP)Vlcg> PMID:29128360
